# Polycystic Lipomembranous Osteodysplasia with Sclerosing Leukoencephalopathy 2

Organism: Rattus norvegicus
Source: Rat Genome Database disease ontology annotations
Evidence codes: ISO sequence orthology

A recessively inherited presenile frontal dementia with leukoencephalopathy and basal ganglia calcification.

Genes annotated directly (1):
- Trem2 (triggering receptor expressed on myeloid cells 2): ISO from OMIM; ISO from ClinVar PMID:12080485

Identifier: DOID:9003895
Synonyms: PLOSL2
Parent terms: is a Presenile and Senile Dementia; is a Polycystic Lipomembranous Osteodysplasia with Sclerosing Leukoencephaly
